Organism: Homo sapiens
Source: Human Protein Atlas

Genes (147):
IGHA1, IGHA2, IGHD1-1, IGHE, IGHG1, IGHG2, IGHG3, IGHG4, IGHJ1, IGHM, IGHV1-18, IGHV1-2, IGHV1-24, IGHV1-3, IGHV1-45, IGHV1-46, IGHV1-58, IGHV1-69, IGHV1-69-2, IGHV1-69D, IGHV2-26, IGHV2-5, IGHV2-70, IGHV2-70D, IGHV3-11,
IGHV3-13, IGHV3-15, IGHV3-16, IGHV3-20, IGHV3-21, IGHV3-23, IGHV3-30, IGHV3-33, IGHV3-35, IGHV3-38, IGHV3-43, IGHV3-48, IGHV3-49, IGHV3-53, IGHV3-64, IGHV3-64D, IGHV3-66, IGHV3-7, IGHV3-72, IGHV3-73, IGHV3-74, IGHV4-28, IGHV4-30-2, IGHV4-34, IGHV4-39,
IGHV4-4, IGHV4-59, IGHV4-61, IGHV5-10-1, IGHV5-51, IGHV6-1, IGHV7-4-1, IGHV7-81, IGHV8-51-1, IGKC, IGKJ1, IGKV1-12, IGKV1-16, IGKV1-17, IGKV1-27, IGKV1-33, IGKV1-37, IGKV1-39, IGKV1-5, IGKV1-6, IGKV1-8, IGKV1-9, IGKV1D-12, IGKV1D-13, IGKV1D-16,
IGKV1D-17, IGKV1D-33, IGKV1D-37, IGKV1D-39, IGKV1D-42, IGKV1D-43, IGKV1D-8, IGKV2-24, IGKV2-28, IGKV2-30, IGKV2-40, IGKV2D-24, IGKV2D-26, IGKV2D-28, IGKV2D-29, IGKV2D-30, IGKV2D-40, IGKV3-11, IGKV3-15, IGKV3-20, IGKV3-7, IGKV3D-11, IGKV3D-15, IGKV3D-20, IGKV3D-7,
IGKV4-1, IGKV5-2, IGKV6-21, IGKV6D-21, IGKV6D-41, IGLC1, IGLC2, IGLC3, IGLC7, IGLJ1, IGLV1-36, IGLV1-40, IGLV1-44, IGLV1-47, IGLV1-50, IGLV1-51, IGLV10-54, IGLV11-55, IGLV2-11, IGLV2-14, IGLV2-18, IGLV2-23, IGLV2-33, IGLV2-8, IGLV3-1,
IGLV3-10, IGLV3-12, IGLV3-16, IGLV3-19, IGLV3-21, IGLV3-22, IGLV3-25, IGLV3-27, IGLV3-32, IGLV3-9, IGLV4-3, IGLV4-60, IGLV4-69, IGLV5-37, IGLV5-45, IGLV5-48, IGLV5-52, IGLV6-57, IGLV7-43, IGLV7-46, IGLV8-61, IGLV9-49

Gene class: Immunoglobulin genes
